Organism: Candida albicans SC5314
Source: Gene Ontology annotations
Aspect: cellular component
Evidence codes: IBA biological aspect of ancestor; IEA electronic annotation; IGI genetic interaction

Genes annotated directly (4):
- CAG1 (guanine nucleotide-binding protein subunit alpha): part of, IGI with SGD:S000001047 PMID:1569935; IBA
- STE4 (G protein subunit beta): part of, IBA
- STE18 (Ste18p): part of, IBA
- GPA2 (guanine nucleotide-binding protein subunit alpha): part of, IEA; IBA

GO term: heterotrimeric G-protein complex
Any of a family of heterotrimeric GTP-binding and hydrolyzing proteins; they belong to a superfamily of GTPases that includes monomeric proteins such as EF-Tu and RAS. Heterotrimeric G-proteins consist of three subunits; the alpha subunit contains the guanine nucleotide binding site and possesses GTPase activity; the beta and gamma subunits are tightly associated and function as a beta-gamma heterodimer; extrinsic plasma membrane proteins (cytoplasmic face) that function as a complex to transduce signals from G protein-coupled receptors to an effector protein.
Identifier: GO:0005834
Parent terms: is a plasma membrane protein complex; is a GTPase complex; part of extrinsic component of cytoplasmic side of plasma membrane
